# RBPJ (recombination signal binding protein for immunoglobulin kappa J region)

Organism: Homo sapiens
Source: ChEA3 tissue library, hematopoietic
Content: genes co-expressed with the factor in samples of this tissue

Co-expressed genes (300):
TRBV12-2, CCDC179, MED14P1, OR10J2P, CT47B1, CFL1P7, H2AZP4, RP13-347D8.7, RP1-321E8.4, BPIFA4P, MLH3, RP11-231N9.1, PADI3, WFS1, IGHV3-22, TP53INP1, RP11-927P21.11, SERP2, STBD1, SLC16A6, RP11-734C14.2, OR2Q1P, OR4K4P, RP4-581O6.1, ATPAF1,
MTND2P19, MAGI3, RP4-669B10.6, B3GALT2, PDGFRA, ENTPD4, RAB5CP1, TCEAL4P1, RPL36P18, SLC25A39P1, ETV1, RP11-357G3.2, AGFG1, LMO7, LPAR1, ZNF14, RLF, CFAP126, MTMR9, GDI2, LL0XNC01-16G2.1, GLS2, AC006130.4, IGHVII-74-1, RP4-814D15.2,
SF3A3P2, CTD-2012B7.1, RBPJP6, KMT5B, KB-1589B1.4, RPL12P40, RP11-252P18.1, IST1, NT5E, PTGFR, RAB20, RP11-742D12.1, TAB2, ZNF143, RP11-345K20.2, MRGPRF, PRRX1, NR1D2, PCDHGA12, LRP1, RP11-294C11.3, PDCD6IP, DDR2, RASGEF1C, BDKRB2,
RCOR1, CLMP, FCER1A, PCDH18, ANKRD13A, VPS8, PSD3, RP11-310E22.6, RP1-7G5.5, AASDH, BLID, DFFBP1, ARMC10P1, FDPSP3, B4GALT5, RP11-107K17.2, RP11-398J16.1, KIRREL1, TRGJ1, TRGJ2, ZNF304, RP11-686G8.1, RP11-690C23.3, YPEL2, RP11-313H3.1,
AC105402.3, MESTP4, TBX15, SMTNL1, LTBP2, GOLGA6L9, RP11-544O24.2, RP11-168J18.6, DUSP4, FAT1, RP11-368P15.2, CDH11, FAM227B, NIFKP3, AC092580.1, RP11-539G18.1, EDRF1, GPHN, LAMC1, PDHA1, FBN1, PPIAP23, LANCL1, AC005077.5, RPL23AP18,
CKAP4, PALS2, RP11-454H13.1, SPATA1, RPL7P52, OR7E35P, PAMR1, CTC-359D24.3, RC3H1, RP5-998G20.1, KCNH3, PHB1P6, GFRA1, ITGBL1, RPRD1A, RP11-158M2.6, AL358852.1, RIIAD1, SS18L2P1, ENPP1, MRC2, GLT1D1, PHLDA1, FBXL20, PCDHGC5,
CPNE9, SCARA3, CNTNAP3P1, SLC16A6P1, GALNT3, AC012065.5, C3orf80, TLK2P1, ZNF212, CAV1, GPR39, KRT8P22, CAMKK2, ZNF862, COL1A2, RP11-819M15.2, MXRA8, MOXD1, DCLRE1C, KCNMA1, MRPL53P1, RP3-477M7.5, RP11-598D12.4, FN1, SEMA3C,
SNED1, NAT14, PAXBP1, SPATA18, RNF150, TRPV1, MYOF, WNT5A, ISLR, KITLG, VSIG10, CALML4, EPHX3, RPS10P18, KLHL12, ADAMTS1, WDR20, SLC8A1, ASPH, GCA, AC133965.1, AP000350.10, KCTD12, GIMAP4, RP11-115L11.1,
PIGQP1, OR7E1P, HMCN1, RPS15AP7, RP11-419N10.5, KCNK15, P2RY13, COL3A1, RPS26P55, DTX4, NAALAD2, SLC25A24, RP3-401D24.1, VEGFC, URI1, RP11-16F15.4, CA12, PDGFRB, LARP1BP1, SEPTIN7P8, DCBLD2, NIBAN2, SNRPGP16, RP11-453N3.7, HMGN2P30,
ZNF845, UBE2D3P3, RBMS2, TSHZ3, SLC6A10P, TBCAP1, RPL23AP19, EOGT, RP11-388M20.7, PPL, MARCKS, RPS2P35, OSBPL8, RPS6KA2, CD248, DNAJB1P1, TRRAP, AC013286.1, GNPDA2, NOTCH3, TMEM171, BIVM, CREB5, RP13-213K19.1, SLC1A1,
PDK1, BMPER, ZKSCAN8, RGMB, TIMP3, CCDC80, THBS2, AHNAK2, CCN4, LOXL4, QRFP, COL6A1, LOXL1, LAMA4, ZCCHC24, FAM91A1, RP11-1100L3.4, NTN4, TJP3, RAB28P5, SIX2, REV1, ITGB5, GLYAT, GNG12,
BRD7P1, JKAMP, SERPINE2, PNMA6A, SV2A, B3GNT9, XPA, AC009237.17, AC009238.7, LRGUK, LILRA6, LPCAT2, GNB4, SH3PXD2B, BCL3, FAM219B, IL1R1, JCAD, TNC, RP11-540B6.3, HDHD5, ADAMTS5, RP11-956J14.2, EBF3, PPP2R5A
